Gene set: PMC8558440-Table 5.XLSX-total OE down-Unnamed 3
Species: Homo sapiens
Database: Enrichr library Rummagene signatures
Study: PMC8558440
Set type: gene sets mined from supplementary tables of open-access papers
Resource: https://rummagene.com/

Labelled down (242):
PPP1R9A, RHOBTB3, SLC5A3, MAML2, TRAF1, CDK6, ZNF718, SREK1, ZNF728, ZNF716, NFKB2, TRIM56, PARP14, MX2, UACA, INHBE, CAV2, PGAM4, MAP3K5, LAPTM5, NUCB2, ATP1B1, UNC5B, PEG10, ZNF117,
NDRG1, DUSP9, RHBDF1, RUNX2, SLC1A5, AIP, EPS8, ARL4C, KMT2C, CREB3L2, VGLL4, RGS3, POFUT2, VOPP1, CAV1, SDC1, ICAM5, HIVEP2, ANLN, ADAMTS4, MX1, CLDN11, ANXA6, APOBEC3G, ZNF732,
KIF11, ARRDC3, AGFG2, ATP8B1, TRIM24, NOX3, KIAA0586, ETV5, POM121, FAM133A, KIF20B, DNMBP, SHC1, KMT2E, IQGAP2, PMEPA1, JDP2, ARID3B, CDR2, HIP1, KRT81, PALS1, CYP1A1, MAP7, CXXC5,
PRND, IKZF2, ELFN1, GNA12, MCM7, PTPRJ, IGF2BP3, BAIAP2L1, COL1A2, RAB17, DPYSL2, FBXO2, ITGA10, NOG, MRPS6, STX1A, NES, PLS1, CD274, SMTN, ADORA2A, ARHGAP18, DLG1, MAN2A2, CXCL1,
LRWD1, FANCI, SPATC1L, MAD1L1, LAMB3, EHF, INPP4B, TNFRSF1B, CCHCR1, NCEH1, KIAA0513, IVNS1ABP, AJUBA, CCN2, RBM47, SYTL4, PNMA2, CXCL2, SLC7A11, DDAH2, SKIC3, KRIT1, SPATA13, PDE4D, ZFAND2A,
ROR1, AMPD2, RUNX1, VEPH1, FAM133B, CREB3L1, POM121B, TCF12, PTTG1IP, RHBDD2, CHST14, MMP14, KRT86, MTPN, CCND1, HSPB1, TEDC2, CITED2, ZP3, BTAF1, SLC16A14, TGFB2, OSBPL3, MOV10, GNB2,
CAVIN2, ZNF726, ZEB1, WDTC1, F2R, DMXL2, CD82, POM121C, POP7, CHAC1, NFE2L3, CXCL3, IGF2, ATP23, PET117, RGMB, PDE8A, UBTD1, PLAC8, ARRB1, DNAJC2, SAMHD1, SLC4A2, G0S2, MATCAP2,
AREG, EPHB4, APOBEC3B, PPP3CA, MYOF, HMGA2, CLIP4, WASL, ZNF90, AMOTL2, ECE1, PLEKHA2, POLR1F, LRRC20, CAVIN1, ZYX, CLDN4, LCOR, RBM24, PGAM1, APOBEC3H, SEMA7A, EBNA1BP2, SHROOM3, MARCKS,
CAB39, IGFBP4, FHOD1, TNPO3, TFRC, AKAP9, APOBEC3D, ZNF595, CLTB, ANO1, LMNA, HSPG2, ZNF708, SMARCD3, EZH2, VSIR, PTMA, ZNF490, SHOX2, NUPR1, PTPN14, APOBEC3F, MAP2, IL1R1, PKP2,
IRF2BPL, AXL, TPR, IRF1, DRC11, TGFBI, COL10A1, PLEKHA5, SIK1, CAP2, RNF19A, DDIT4, PML, SND1, DDAH1, CCNJL, IQGAP1
